# activation of GTPase activity (GO:0090630)

Organism: Caenorhabditis elegans
Source: WormEnrichr library GO Biological Process AutoRIF
Set type: genes linked to the term through PubMed papers that mention both

Genes (89):
amx-2, arf-1, ark-1, arx-3, arx-5, bas-1, cat-4, cbp-1, cdc-42, cdf-1, cdf-2, ced-10, ced-12, ced-2, ced-5, cha-1, chin-1, clr-1, daf-16, daf-18, daf-2, daf-28, eat-16, egl-1, egl-15,
egl-17, egl-30, egl-47, eor-1, eor-2, F46C5.9, gar-2, gbas-1, goa-1, gpa-16, gpa-3, gpr-1, gpr-2, igdb-2, ins-7, let-23, let-502, let-60, let-756, lig-4, lin-1, lin-18, lin-25, lin-31, lin-35,
lin-39, lrk-1, mel-26, mod-5, mpz-1, mrck-1, nmy-2, nop-1, osg-1, pkc-1, pro-2, prom-1, rab-3, rab-5, raga-1, rgs-9, rhgf-2, rho-1, rin-1, rme-6, sbp-1, sem-4, sem-5, ser-4, ser-7,
sli-1, stam-1, sur-6, sur-7, tax-2, tax-4, tph-1, unc-2, unc-29, unc-4, unc-63, unc-73, vab-1, zen-4
